Organism: Homo sapiens
Source: Harmonizome dataset GAD Gene-Disease Associations
Set type: disease
Association: gene-disease associations curated from genetic association studies
Measurement: genetic association by data aggregation from genome-wide association and other genetic association studies

Genes (9):
- PGR (progesterone receptor)
- RLN2 (relaxin 2)
- IL6 (interleukin 6)
- TNF (tumor necrosis factor)
- CYP2E1 (cytochrome P450 family 2 subfamily E member 1)
- RLN1 (relaxin 1)
- RLN3 (relaxin 3)
- IFNG (interferon gamma)
- IL10 (interleukin 10)

Gene list: preterm birth
disease cluster belonging to disease group reproduction (Genetic Association Database)
